# L-arabinose metabolic process

Organism: Arabidopsis thaliana
Source: Gene Ontology annotations
Aspect: biological process
Evidence codes: IEA electronic annotation

The chemical reactions and pathways involving L-arabinose, the D-enantiomer of arabino-pentose. L-arabinose occurs free, e.g. in the heartwood of many conifers, and in the combined state, in both furanose and pyranose forms, as a constituent of various plant hemicelluloses, bacterial polysaccharides etc.

Genes annotated directly (3):
- ASD1 (alpha-L-arabinofuranosidase 1): involved in, IEA
- ASD2 (alpha-L-arabinofuranosidase 2): involved in, IEA
- AT5G12960 (proline-tRNA ligase (DUF1680)): involved in, IEA

Identifier: GO:0046373
Synonyms: L-arabinose metabolism
Parent terms: is a arabinose metabolic process
